Phenotype: Areflexia of lower limbs
Species: Homo sapiens
Database: Human Phenotype Ontology gene annotations
Description: Inability to elicit tendon reflexes in the lower limbs.
Identifier: HP:0002522
Synonyms: Absent lower limb tendon reflexes; Areflexia in lower limbs; Areflexia of the lower limbs; Areflexia, lower limbs
Parent terms: is a Areflexia; is a Abnormality of the lower limb
Child terms with annotated genes: Absent patellar reflexes (16); Decreased/absent ankle reflexes (62)

Genes with this phenotype in their diseases (47):
- DES (desmin): Desminopathy (ORPHA:98909, occasional)
- OPA3 (outer mitochondrial membrane lipid metabolism regulator OPA3): Autosomal dominant optic atrophy and cataract (ORPHA:67036, frequent)
- HSPB8 (heat shock protein family B (small) member 8): neuronopathy, distal hereditary motor, type 2A (OMIM:158590)
- SPTAN1 (spectrin alpha, non-erythrocytic 1): neuronopathy, distal hereditary motor, autosomal dominant 11 (OMIM:620528, 3/7)
- RAB3A (RAB3A, member RAS oncogene family): Spinocerebellar ataxia 52 (OMIM:621535, 1/12)
- MTMR14 (myotubularin related protein 14): Autosomal dominant centronuclear myopathy (ORPHA:169189, occasional)
- COASY (Coenzyme A synthase): neurodegeneration with brain iron accumulation 6 (OMIM:615643, 1/2)
- POLG (DNA polymerase gamma, catalytic subunit): mitochondrial DNA depletion syndrome 1 (OMIM:603041, 1/1)
- SMN1 (survival of motor neuron 1, telomeric): spinal muscular atrophy, type IV (OMIM:271150)
- HSPB1 (heat shock protein family B (small) member 1): Charcot-Marie-Tooth disease axonal type 2F (OMIM:606595, 6/7); neuronopathy, distal hereditary motor, type 2B (OMIM:608634)
- KIF1A (kinesin family member 1A): neuropathy, hereditary sensory, type 2C (OMIM:614213, 2/3)
- TYMP (thymidine phosphorylase): mitochondrial DNA depletion syndrome 1 (OMIM:603041, 1/1)
- ITPR1 (inositol 1,4,5-trisphosphate receptor type 1): aniridia-cerebellar ataxia-intellectual disability syndrome (OMIM:206700, 1/1)
- MAG (myelin associated glycoprotein): hereditary spastic paraplegia 75 (OMIM:616680)
- MFN2 (mitofusin 2): Autosomal dominant Charcot-Marie-Tooth disease type 2A2 (ORPHA:99947, frequent)
- MCM3AP (minichromosome maintenance complex component 3 associated protein): peripheral neuropathy, autosomal recessive, with or without impaired intellectual development (OMIM:618124, 6/9)
- JAG1 (jagged canonical Notch ligand 1): Charcot-Marie-Tooth disease, axonal, Type 2HH (OMIM:619574, 5/8)
- SBF2 (SET binding factor 2): Charcot-Marie-Tooth disease type 4B2 (ORPHA:99956, very frequent)
- GLE1 (GLE1 RNA export mediator): lethal arthrogryposis-anterior horn cell disease syndrome (OMIM:611890)
- SLC5A6 (solute carrier family 5 member 6): peripheral motor neuropathy, childhood-onset, biotin-responsive (OMIM:619903, 2/5)
- RRM2B (ribonucleotide reductase regulatory TP53 inducible subunit M2B): Adult-onset chronic progressive external ophthalmoplegia with mitochondrial myopathy (ORPHA:329336, frequent)
- PNPT1 (polyribonucleotide nucleotidyltransferase 1): Spinocerebellar ataxia type 25 (ORPHA:101111, frequent); spinocerebellar ataxia type 25 (OMIM:608703, 7/10)
- DST (dystonin): lethal congenital contracture syndrome 12 (OMIM:621511, 1/1)
- STIM1 (stromal interaction molecule 1): myopathy, tubular aggregate, 1 (OMIM:160565)
- ORAI1 (ORAI calcium release-activated calcium modulator 1): myopathy, tubular aggregate, 2 (OMIM:615883)
- SLC9A1 (solute carrier family 9 member A1): Lichtenstein-Knorr syndrome (OMIM:616291, 3/3)
- PRPS1 (phosphoribosyl pyrophosphate synthetase 1): Charcot-Marie-Tooth disease X-linked recessive 5 (OMIM:311070)
- GAN (gigaxonin): giant axonal neuropathy 1 (OMIM:256850)
- FDXR (ferredoxin reductase): multiple mitochondrial dysfunctions syndrome 9B (OMIM:620887, 1/1)
- MYF6 (myogenic factor 6): Autosomal dominant centronuclear myopathy (ORPHA:169189, occasional)
- RYR1 (ryanodine receptor 1): Autosomal dominant centronuclear myopathy (ORPHA:169189, occasional)
- RNASEH1 (ribonuclease H1): Adult-onset chronic progressive external ophthalmoplegia with mitochondrial myopathy (ORPHA:329336, frequent)
- DNM2 (dynamin 2): Autosomal dominant centronuclear myopathy (ORPHA:169189, occasional)
- ACOX1 (acyl-CoA oxidase 1): Mitchell syndrome (OMIM:618960)
- FXN (frataxin): Friedreich ataxia 1 (OMIM:229300); Friedreich ataxia (ORPHA:95, frequent)
- ARHGAP19 (Rho GTPase activating protein 19): Charcot-Marie-Tooth disease type 2KK (OMIM:621466, 6/13)
- IGHMBP2 (immunoglobulin mu DNA binding protein 2): Charcot-Marie-Tooth disease axonal type 2S (OMIM:616155, 12/14)
- BAG3 (BAG cochaperone 3): Charcot-Marie-Tooth disease axonal type 2JJ (OMIM:621095, 1/1)
- TCAP (titin-cap): autosomal recessive limb-girdle muscular dystrophy type 2G (OMIM:601954)
- SPG11 (SPG11 vesicle trafficking associated, spatacsin): Charcot-Marie-Tooth disease axonal type 2X (OMIM:616668, 8/29)
- ITPR3 (inositol 1,4,5-trisphosphate receptor type 3): Charcot-Marie-Tooth disease, demyelinating, type 1J (OMIM:620111, 1/1)
- DNAJC3 (DnaJ heat shock protein family (Hsp40) member C3): juvenile-onset diabetes mellitus-central and peripheral neurodegeneration syndrome (OMIM:616192, 3/5); Juvenile-onset diabetes mellitus-central and peripheral neurodegeneration syndrome (ORPHA:445062, frequent)
- BIN1 (bridging integrator 1): Autosomal dominant centronuclear myopathy (ORPHA:169189, occasional)
- PMP22 (peripheral myelin protein 22): Charcot-Marie-Tooth disease type 1E (ORPHA:90658, frequent)
- PEX11B (peroxisomal biogenesis factor 11 beta): peroxisome biogenesis disorder 14B (OMIM:614920, 1/1)
- JPH1 (junctophilin 1): congenital myopathy 25 (OMIM:620964, 3/4)
- FAM111B (FAM111 trypsin like peptidase B): hereditary sclerosing poikiloderma with tendon and pulmonary involvement (OMIM:615704, 3/3)

Further genes annotated to more specific terms (59):
- BORCS8 (BLOC-1 related complex subunit 8)
- PGM3 (phosphoglucomutase 3)
- OPA1 (OPA1 mitochondrial dynamin like GTPase)
- MORC2 (MORC family CW-type zinc finger 2)
- GNE (glucosamine (UDP-N-acetyl)-2-epimerase/N-acetylmannosamine kinase)
- CCDC47 (coiled-coil domain containing 47)
- TOR1A (torsin family 1 member A)
- ARL6IP1 (ARL6 interacting reticulophagy regulator 1)
- TWNK (twinkle mtDNA helicase)
- HARS1 (histidyl-tRNA synthetase 1)
- HSPB3 (heat shock protein family B (small) member 3)
- GBE1 (1,4-alpha-glucan branching enzyme 1)
- RTN2 (reticulon 2)
- VPS13A (vacuolar protein sorting 13 homolog A)
- DYSF (dysferlin)
- HINT1 (histidine triad nucleotide binding protein 1)
- MYH14 (myosin heavy chain 14)
- PLEKHG4 (pleckstrin homology and RhoGEF domain containing G4)
- KLC2 (kinesin light chain 2)
- SCN11A (sodium voltage-gated channel alpha subunit 11)
- SQSTM1 (sequestosome 1)
- PDK3 (pyruvate dehydrogenase kinase 3)
- SIGMAR1 (sigma receptor chaperone 1)
- NDC1 (NDC1 transmembrane nucleoporin)
- ATXN3 (ataxin 3)
- SACS (sacsin molecular chaperone)
- CADM3 (cell adhesion molecule 3)
- ERLIN1 (ER lipid raft associated 1)
- FBLN5 (fibulin 5)
- CTSA (cathepsin A)
- WARS1 (tryptophanyl-tRNA synthetase 1)
- MMADHC (metabolism of cobalamin associated D)
- KLHL9 (kelch like family member 9)
- RFC1 (replication factor C subunit 1)
- AARS1 (alanyl-tRNA synthetase 1)
- POLG2 (DNA polymerase gamma 2, accessory subunit)
- RAI1 (retinoic acid induced 1)
- ATP6AP2 (ATPase H+ transporting accessory protein 2)
- ALDH18A1 (aldehyde dehydrogenase 18 family member A1)
- PMP2 (peripheral myelin protein 2)
- SLC25A4 (solute carrier family 25 member 4)
- COG8 (component of oligomeric golgi complex 8)
- GNB4 (G protein subunit beta 4)
- LIFR (LIF receptor subunit alpha)
- COX18 (cytochrome c oxidase assembly factor COX18)
- MPV17 (mitochondrial inner membrane protein MPV17)
- PEX10 (peroxisomal biogenesis factor 10)
- VCP (valosin containing protein)
- PSMC1 (proteasome 26S subunit, ATPase 1)
- MRE11 (MRE11 double strand break repair nuclease)
- GJB1 (gap junction protein beta 1)
- SCN10A (sodium voltage-gated channel alpha subunit 10)
- REEP1 (receptor accessory protein 1)
- SCN9A (sodium voltage-gated channel alpha subunit 9)
- NEFL (neurofilament light chain)
- SMN2 (survival of motor neuron 2, centromeric)
- RAB7A (RAB7A, member RAS oncogene family)
- SCO2 (synthesis of cytochrome C oxidase 2)
- XK (X-linked Kx blood group antigen, Kell and VPS13A binding protein)
